Organism: Sus scrofa
Source: Gene Ontology annotations
Aspect: molecular function
Evidence codes: IBA biological aspect of ancestor; IEA electronic annotation

Genes annotated directly (2):
- ABCA7 (ATP binding cassette subfamily A member 7): enables, IBA; IEA
- ABCA1 (ATP binding cassette subfamily A member 1): enables, IEA

GO term: apolipoprotein A-I receptor activity
Combining with an apolipoprotein A-I receptor ligand and transmitting the signal from one side of the membrane to the other to initiate a change in cell activity.
Identifier: GO:0034188
Parent terms: is a transmembrane signaling receptor activity; is a apolipoprotein receptor activity
